Organism: Homo sapiens
Source: DSigDB
Evidence: text mining of abstracts

Genes named with it (5):
- DECR1 (2,4-dienoyl-CoA reductase 1): PMID 24068103, 24948253, 20688045, 22169010, 21600275, 25022513
- SLC7A1 (solute carrier family 7 member 1): PMID 22705398, 23184333, 23305284, 20101387, 22382070, 21945352
- XDH (xanthine dehydrogenase): PMID 22449709, 20570646, 24068103, 24948253, 21945352, 20688045
- ALB (albumin): PMID 22505559, 23843814, 23953206, 22303720, 23468095, 24842839
- MPO (myeloperoxidase): PMID 22705398, 20302357, 23433554, 25026596, 20492272, 20532947

Compound: pyrogallol
